# SOX3 (SRY-box transcription factor 3)

Organism: Homo sapiens
Source: TransmiR v3, ChIP-seq

Level 1: binding at a predicted promoter (1):
hsa-mir-4466

Level 2: binding at a promoter supported by high-throughput data (1):
- hsa-mir-4485
